iModulon: Histidine iModulon
Species: Escherichia coli K-12 MG1655
Database: iModulonDB, dataset precise815
Regulator: His-tRNA and DksA
Category: Amino Acid Metabolism
Overlap with the known regulon: precision 89%, recall 100%
Method: independent component analysis of an RNA expression compendium
Expression variance explained: 0.27%

Member genes:
- hisG (b2019): ATP phosphoribosyltransferase [Nucleotide transport and metabolism]
- hisD (b2020): histidinal/histidinol dehydrogenase [Amino acid transport and metabolism]
- hisC (b2021): histidinol-phosphate aminotransferase [Amino acid transport and metabolism]
- hisB (b2022): imidazoleglycerol-phosphate dehydratase/histidinol-phosphatase [Amino acid transport and metabolism]
- hisH (b2023): imidazole glycerol phosphate synthase subunit HisH [Amino acid transport and metabolism]
- hisA (b2024): 1-(5-phosphoribosyl)-5-[(5-phosphoribosylamino)methylideneamino]imidazole-4-carboxamide isomerase [Amino acid transport and metabolism]
- hisF (b2025): imidazole glycerol phosphate synthase subunit HisF [Amino acid transport and metabolism]
- hisI (b2026): putative bifunctional phosphoribosyl-AMP cyclohydrolase/phosphoribosyl-ATP pyrophosphatase [Nucleotide transport and metabolism]
- serB (b4388): phosphoserine phosphatase [Amino acid transport and metabolism]
